cellular response to organonitrogen compound
Homo sapiens, miEAA, miRPathDB GO Biological process mature

microRNAs (58):
hsa-let-7c-5p, hsa-miR-1-3p, hsa-miR-106a-5p, hsa-miR-1181, hsa-miR-124-3p, hsa-miR-125a-5p, hsa-miR-125b-1-3p, hsa-miR-126-3p, hsa-miR-128-3p, hsa-miR-130a-3p, hsa-miR-133a-3p, hsa-miR-133b, hsa-miR-135a-5p, hsa-miR-138-5p, hsa-miR-140-5p, hsa-miR-143-3p, hsa-miR-144-3p, hsa-miR-145-5p, hsa-miR-146a-5p, hsa-miR-148a-3p, hsa-miR-155-5p, hsa-miR-181a-5p, hsa-miR-182-5p, hsa-miR-184, hsa-miR-185-5p,
hsa-miR-199a-5p, hsa-miR-200a-3p, hsa-miR-200b-3p, hsa-miR-200c-3p, hsa-miR-203a-3p, hsa-miR-205-5p, hsa-miR-206, hsa-miR-21-5p, hsa-miR-214-3p, hsa-miR-218-5p, hsa-miR-22-3p, hsa-miR-223-3p, hsa-miR-23b-3p, hsa-miR-25-3p, hsa-miR-26a-5p, hsa-miR-29a-3p, hsa-miR-29b-3p, hsa-miR-29c-3p, hsa-miR-30a-5p, hsa-miR-3177-3p, hsa-miR-324-5p, hsa-miR-339-3p, hsa-miR-33a-5p, hsa-miR-33b-5p, hsa-miR-34a-3p,
hsa-miR-34a-5p, hsa-miR-429, hsa-miR-487a-3p, hsa-miR-494-3p, hsa-miR-5003-5p, hsa-miR-625-3p, hsa-miR-9-5p, hsa-miR-96-5p
